Organism: Homo sapiens
Source: Harmonizome dataset HMDB Metabolites of Enzymes
Set type: metabolite
Association: protein-metabolite associations by manual literature curation
Measurement: association by literature curation

Genes (34):
PNPLA4, MTTP, CPT1A, PNPLA3, LIPF, P4HB, CES1, CETP, CPT2, MOGAT2, LIPC, PLB1, LPL, LIPE, CEL, MGLL, APOC3, APOB, APOA4, APOA1, PNLIPRP2, APOA5, CPT1B, PNLIPRP1, MOGAT1,
PNLIP, DGAT1, LIPA, DGAT2, SLC27A1, CD36, APOE, LIPG, MOGAT3

Set: TG(18:2(9Z,12Z)/18:1(11Z)/20:4(8Z,11Z,14Z,17Z))
Link: http://www.hmdb.ca/metabolites/HMDB52541
